Organism: Homo sapiens
Source: DisGeNET, all sources
Class: Neoplastic Process

Score 0.3 or more (148):
FLCN VHL HNF1A SETD2 PBRM1 OGG1 MTOR MET TSC1 KDM5C BAP1 HNF1B ALK EPAS1 ERBB2 GJB1 GSTM1 GSTT1 IL6 KDR MITF PIK3CA PTEN PTGS2 TFE3
TP53 TSC2 ADIPOQ TGM2 GSTP1 PRCC ELOC TNFSF10 FLT1 MAPK8 SLC2A1 DAPK1 KDM6A IL13 KRT7 ARID1A BIRC7 APAF1 APRT ATM L1CAM POMC PVALB SFRP2 ALDH1A1
ALOX5 ANXA4 BIRC5 FLT4 HSPB1 IL4R KRT8 PAK1 RELA SOD2 TEK KEAP1 RNF139 TMEM127 CASP2 SCARB1 CRABP1 HSPD1 IFNA2 MUC4 NF2 PEBP1 PGK1 UNC5C NDRG1
BTG3 PRAME SLC49A4 DCLK3 ACHE ACY1 ALAD ALOX12B BCHE BMPR1A CAPG CNN2 CRYAB CTSB CTSD EEF2 ERN1 GRB7 HARS1 HSPA9 IL6R KCNMA1 KRT32 LDHB M6PR
ROR1 PDHB RYR1 SLC5A3 BRD3 MLLT10 TAGLN2 CRADD FPGT INPP4B RPL14 ZNF536 CUL7 CPQ MERTK AKAP13 CILK1 PDXDC1 SYNE2 YIPF3 PNKD SHANK1 LRP1B MYO3A TET2
PIDD1 AP5M1 RIOK2 FMN2 SPTBN4 CDK15 WNK3 AHNAK LMAN2L CARD11 NAV3 ZNF765 NLRP12 ZNF804A CSMD3 LRRK2 ASB15 DNHD1 FAAH2 OR4C13 VMO1 MSGN1 FAM111B

Score 0.1 to 0.3 (64):
CHEK2, NOD2, AKT1, AR, AXL, CCND1, BCL2, CA9, CASP3, CD44, CDKN2A, CRP, CTLA4, CTNNB1, EGF, EGFR, EPO, EZH2, FH, FOLH1, HIF1A, HLA-G, IFNA1, IFNA13, IFNG,
IGF1, IL2, IL4, IL10, MDM2, MME, MMP2, MMP9, MYC, PCNA, PDCD1, ABCB1, PIK3CB, PIK3CD, PIK3CG, SDHB, STAT3, TGFA, TGFB1, TNF, VDR, VEGFA, VIM, CXCR4, TFEB,
RASSF1, TBC1D9, MPRIP, SMUG1, CD274, LARP6, HNF1A-AS1, MALAT1, MIR126, MIR155, MIR200C, MIR21, MIR210, UQCC5

Score below 0.1, mostly text-mined (2134):
CSF2 ELAVL2 ESR1 FHIT FN1 PTHLH TERT XRCC1 PAX8 MIR141 MIR204 MIR30A MIR34A CASP8 CCK DNMT1 ESR2 CXCL8 KIT MT-CO2 NOTCH1 PRKN PAX2 HAVCR1 MUL1
MIR10B MIR429 ALB GSK3B HGF IL1B JAK2 NFE2L2 MAPK1 CCL2 CXCL12 SFRP1 SPP1 TGFBI PROM1 ABCG2 YAP1 DKK3 HPGDS NDRG2 PDCD1LG2 COL18A1 SLCO6A1 CBLL2 GSTK1
MIR145 MIR205 MIR206 MIR221 MIR451A HOTAIR MTCO2P12 ACTB PARP1 CAV1 CD38 CD70 CDH1 CDKN1A CLU SARDH E2F1 EIF4EBP1 EPHA3 FOXM1 HLA-A HNF4A IGF1R KRAS SMAD4
MCL1 MMP1 NFKB1 PECAM1 PKM PPARG MAPK3 PVT1 ROCK1 SMARCA1 TIMP1 TIMP2 SPOP SPHK1 SLC16A4 SLC16A3 ZEB2 AMACR HAVCR2 MIR106B MIR122 H3P10 PLIN2 FAS BSG
CDKN1B EIF4E EPHB2 FOXO1 GABPA HMGB1 HSPA5 IGFBP3 CXCR2 IL18 ITPR2 LDHA LEP LOXL2 SMAD2 MLH1 MST1 MTHFR MUC1 YBX1 SERPINE1 PDGFRB PRKCA SDHA SDHD
SOX2 SOX4 TWIST1 HMGA2 CIB1 LILRB1 BRD4 FOXP3 BHD TMED7 TUG1 ACKR3 TCHP DAB2IP TICAM2 MIR183 MIR200A MIR224 MIR30C2 MIR378A TMED7-TICAM2 APEH XIAP B2M BRCA1
CA12 RUNX3 CD34 CDK1 CDH6 CDK4 KLF6 CYP1A1 CYP1B1 ACE DEFB1 EDN1 EDNRB EN2 EPOR FABP7 XRCC6 GATA3 GNAS HDAC1 HLA-C IFI27 IFNB1 ITGA5 KISS1
KRT19 LEPR LGALS3 MCAM MMP3 MSH2 MT1G NEDD9 NNMT PPARA PRKAA1 PRKAB1 MAP2K1 PSMD9 S100A9 SDHC SMARCB1 SORD AURKA TAP1 TGFBR1 THRB TIMP3 EZR WT1
SQSTM1 MBD2 SOCS3 RBX1 ZNRD2 SPINT2 KHDRBS1 DCTN6 SDS DKK1 KDM6B MYOF HILPDA ANGPTL4 SLC12A9 RAB25 GAS5 ASPSCR1 ZC3H12A MAP1LC3B HEPACAM NEAT1 MIR144 MIR15A MIR182
MIR195 MIR203A MIR22 MIR222 MIR27A MIR29A MIR30C1 MIR338 MIR497 MICA H3P23 ADM ALPP ANGPT1 ANGPT2 KLK3 ASS1 BMP6 BNIP3 BRAF CAPNS1 CASR CAV2 CD80 CD68
CD74 CDK2 CDKN2B CISH ABCC2 COL11A2 MAP3K8 CLDN7 CTSK ENG ERBB4 EWSR1 FABP5 FGF2 FGFR3 FOXO3 GPT GSTM2 GTF2H1 HLA-DRB1 HMOX1 ICAM1 CXCR1 ILK CXCL10
ITGB1 CD82 LCN2 LGALS1 MAGEA6 MFAP1 MKI67 ABCC1 MT1E NME1 CCN3 ROR2 NUCB2 PCDH8 PDK1 PFN1 PGF PLAU PLK1 PMS2 POU2F2 PPBP PRKAA2 PTBP1 PTK2
MOK REN S100A1 SATB1 SCD SFPQ SLC22A2 SNAI2 SNAI1 SST STK11 TCF4 TCF7L2 TCF21 TFAP2A TGFB2 TGFBR2 TLR1 TPM1 TYMS UCP1 VCAM1 VCL VEGFC RBM10
CUL2 BECN1 TNFRSF10B APLN SART1 LATS1 CBFA2T2 HDAC9 ATG7 POSTN SIX2 RALBP1 ESM1 FSTL1 FAM107A KLF8 SIRT1 NUP62 LAT BBC3 UHRF1 ADIPOR1 DCTN4 GDE1 MED15
EGLN1 TESC FBXW7 MEG3 BRK1 ACSS2 CMAS COXFA4L2 SMYD2 MIB1 CIP2A GOLPH3 CDCP1 WNK1 VTCN1 L2HGDH JADE1 TRPM3 ARHGAP24 MTDH EGLN3 UCN3 GATA5 CMTM4 CASC2
LINC01194 MIR106A MIR125A MIR17 MIR181A2 MIR185 MIR199B MIR19A MIR200B MIR223 MIR29B1 MIR29B2 MIR29C MIR99A MIR384 MIR425 DUXAP8 MIR508 UCA1 MIR590 CD24 HOTTIP LUCAT1 ACVRL1 ADAM10
ADRA1A AGER JAG1 AGT AHR ALOX12 ALOX15 ANXA2 ANXA5 APC APEX1 APOE FASLG ATHS ATP1A1 ATP1B1 BAX BCL2L2 BMP2 BST2 C1QBP DDR1 CALR CASP9 RUNX1
CCNB1 CD40 CD40LG CD47 CD151 CDC20 CDH3 CDH15 CDK6 CDK7 CEBPB CHI3L1 CMA1 CCR4 COL5A1 COX8A CREB1 CRH CRHBP CSF1R VCAN CST3 CYP2D6 DAG1 NQO1
DIO1 DKC1 DUSP9 E2F3 TYMP EDNRA EEF1A1 EGR1 EPHA2 ENO1 ENO2 EP300 ERCC2 ETFA ETS1 F2R F2RL1 F3 F12 PTK2B FBN2 FBP1 FCGR3A FCGR3B FGFR2
FOS G6PC1 G6PD GAD1 GAS6 GC GLS GOT2 CXCR3 GRP GSTM3 HK2 NR4A1 HNRNPA2B1 HOXA6 HSPA1A HSPA1B HSPA2 HSPA4 HSPB2 IRF8 IFNAR2 IGFBP7 CCN1 IKBKB
IL1A IL2RA IL11 IL13RA2 IL16 ITGA7 KLK1 KIF22 LAG3 LAMA4 LDLR LHX1 LOX LRPAP1 EPCAM SMAD3 MAGEA2 MDM4 MAP3K5 MGMT CXCL9 MIP MRC1 MUC3A MYCN
NFKB2 NONO NPTX2 P2RY1 ENPP2 PDPK1 PDZK1 SLC25A3 PIM1 PIK3R1 PLG PML POLR2A POU5F1 PPIA PRKCB MAPK7 MAP2K7 PSMB8 PSMB9 PTPRG RAC1 RAF1 REG1A RNASE3
RPL17 RPS6 S100A4 S100A6 S100A8 S100A10 S100A11 S100B CCL18 CCL21 SELE SET SFRP4 SH3BP2 ST3GAL4 SLC5A2 SLC6A3 SLC12A3 SLC15A1 SLC16A1 SLPI SMN1 SMN2 SNCA FSCN1
SOX9 SPAG4 SPARC SREBF1 ST14 STAT1 STC1 STK3 SYT1 ADAM17 MAP3K7 TAP2 TAFAZZIN ELOB ZEB1 TRBV20OR9-2 TFRC TGFBR3 THBS1 TOP2A TP73 TPM3 NR2C2 TRPC6 UCHL1
BTG2 LAP SLC7A5 KDM5D RGS5 PPM1D BHLHE40 EIF3D RIPK1 TNFRSF10A NRP2 NRP1 CFLAR NR1I2 HSPB3 SPAG9 CLDN8 EBAG9 DCLK1 AURKB MAGI1 PTTG1 PIWIL1 KLF4 SLIT2
KL QKI AIM2 GAL3ST1 PCLAF MAML1 SPATA2 DLEC1 SCO2 AKT3 PTPRU G3BP1 PSME3 TRIM13 FLOT1 CDK2AP2 PAK4 AKR1A1 IRF9 DLC1 RBM14 MCRS1 HOXB13 SPTLC1 CXCL13
SLC34A2 TXNIP CXCR6 NES MTHFD2 CCL27 HPSE PGRMC1 PPARGC1A SUB1 FERMT2 RPP14 HHLA2 WIF1 VASH1 SMG1 NCOA6 EPB41L3 KANK1 ARC SATB2 PPP1R13B SIRT3 SEC14L2 SNHG1
PLA2G15 QPCT RWDD3 ATRNL1 INTS1 TCL6 CACYBP DKK4 DKK2 AGO2 SLC39A1 PDCD4 PCDH17 PDLIM3 ANGPTL3 MCAT LAMTOR2 MCTS1 TFCP2L1 SENP1 OBP2A NOX4 APH1A ING4 SF3B6
MPC1 DLL4 TRPM7 CEP55 NAT10 HIF1AN KDM3A SLC50A1 RNF20 MUC13 RETN GFOD3P KLHL1 MUC3B CXCL16 SAV1 GORASP1 MARCKSL1 GATM FTO FSD1 BHLHE41 HMGN5 WLS GRHL2
ESRP2 ASRGL1 PPP1R2C WNT10A CD276 SOX7 FSD1L KAT8 ACCS RIOX2 NUDCD1 SNHG12 WNT3A COL23A1 CRB3 FNIP1 EGLN2 PRRT2 CYTOR OSR1 PACRG MUC17 SLFN5 RASSF6 SKA1
CADM2 MAGEA2B KMT5A MIRLET7D MIR100 MIR10A MIR130B MIR137 MIR142 MIR143 MIR146A MIR149 MIR150 MIR184 MIR191 MIR193A MIR19B1 MIR20A MIR211 MIR212 MIR215 MIR216A MIR217 MIR23A MIR23B
MIR28 MIR30B MIR31 MIR96 MIR133B MIR335 MIR337 MIR372 MIR373 MIR363 MIR452 MIR489 MIR490 MIR499A MIR509-1 MIR486-1 CRNDE MIR411 MIR625 MIR630 MIR663A TEC VTRNA2-1 MIR877 MIR543
SYCE1L KLLN MIR1233-1 RBM14-RBM4 RPL17-C18orf32 BCL2L2-PABPN1 RAB4B-EGLN2 COMETT PANDAR GHET1 LOC110013312 LOC110806263 LNCARSR LNCRNA-ATB H3P8 NAT1 NAT2 SERPINA3 AADAC ABL2 ACACA ACADM ACAT1 ASIC2 ACLY
ACR ACTA2 ACTG1 ACTG2 ADA ADAM8 ADH7 ADORA1 ADRA2B AGTR1 APLNR AKT2 ABCD1 ALDH3B1 ALDH9A1 ALDOA ALDOB ALPI AMBP AMFR ANXA1 ANXA6 APLP2 APOH AQP1
AQP4 AQP9 ARG1 ARG2 RHOB ARHGDIB ARNT ARR3 ARRB2 STS ATF4 ATIC ATP2B1 ATP5F1A ATP5MC1 ATP5MC2 AVP AZU1 BBS2 BCL2A1 OPN1SW BDNF BGLAP CEACAM1 BIK
CXCR5 BNC1 BMI1 BMP1 BMP4 BMP7 BMPR1B BMX BRS3 KLF5 C5AR1 VPS51 CA4 CA8 CALCR CAPN1 CAPN2 CASP10 CAT RUNX2 RUNX1T1 CBL SERPINH1 CBS CCNC
CCNE1 FLVCR2 CD1D CD14 CD19 MS4A1 CD27 CD28 CD36 ENTPD1 CDC25B CDC42 CDH2 CDH5 CDH8 CDH9 CDH13 CDH16 CDK5 CDKN1C CDO1 CEACAM5 CENPE CETN1 RCC1
CHEK1 CHI3L2 CIRBP CLIC1 CLN3 CCR3 CNR2 COL3A1 COL4A3 COL6A3 COL11A1 COL15A1 SLC31A1 COX5B COX6B1 CP CPOX CRABP2 ATF2 CRHR2 CRK HAPLN1 CRYBA4 CRYGD CRYZ
MAPK14 CSF1 CSF3 CSNK1E CSNK2A1 CTAG1B CCN2 CTNNA1 CXADR CYLD CYP3A5 CYP4B1 CYP24A1 CYP27B1 DACH1 DCN DDC DES DFFA DNASE1L3 DNMT3A DNMT3B DPP4 DRD1 DRD2
ATN1 RCAN1 DSG2 DVL2 E2F2 ECE1 ECHS1 ECT2 S1PR1 PHC1 EFNA1 EIF4B ELANE ELF5 ELK1 ELN MARK2 ENPEP EPHA1 EPHA5 EPHB4 ERBB3 ERCC4 ERG ESRRA
ESRRB ESRRG ETS2 ETV1 EZH1 F2 F2RL2 FABP1 ACSL1 FBLN1 FBN1 FCER1G FGB FGFR1 FGFR4 VEGFD FKBP4 FOXI1 MLANA FLNA FLNB FLT3 FRK FRZB FTH1
FUT3 FUT4 KDSR GABPB1 B4GALNT1 GAPDH GAS1 GATA1 GATA2 GDF9 GGT1 GH1 GHR GHRH GHSR GIP GPC3 GLI1 GLI2 GNAI1 GNAO1 GNG4 GNG7 GPI XCR1
GPR42 GRK5 GPX1 GPX3 GRB2 GRIA4 NR3C1 GRM1 GRM4 GRM5 CXCL2 PDIA3 GSK3A GSN MSH6 GTF2H4 GZMB H2AX HAS1 HCK HELLS HFE HGFAC HIC1 HLA-B
HLA-E HMGCR HMGA1 HMMR FOXA1 HNRNPA1 HNRNPK HOXA3 HOXA5 HOXA11 HOXC11 HOXD3 HP HRAS AGFG1 HRES1 HSF1 HSP90AA1 DNAJB1 NDST1 HTC2 IAPP IDH1 IDUA IGF2
IGFBP2 IGFBP4 IGFBP5 IGFBP6 IL1RN IL15 TNFRSF9 IL17A FOXK2 ILF3 IMPA2 IDO1 INSR INSRR IRF1 IRF5 ISG20 ITGA2B ITGA9 ITGAE ITGB2 ITGB8 ITK JAG2 JAK3
JUN KCNH2 KCNJ1 KHK KLK2 KLRC1 KIF11 KIFC1 KPNA2 LAIR1 LAMP2 LASP1 LBP LCN1 LDHC LETM1 LGALS3BP LGALS8 LGALS9 LIFR LIG4 LIPA LMNB1 LRP2 LSAMP
CAPRIN1 MAD2L1 MAGEA4 MAGEA9 MAGEB2 MAOB MAX MB MCC MCM2 MCM3 MCM4 MCM5 MCM6 MAP3K3 MGAT5 KITLG MGP CIITA MIF MAP3K9 KMT2A FOXO4 NR3C2 MMP7
MMP11 MMP13 MMP14 ALDH6A1 MSMB MSN MST1R MT1A MT1H MT1M MTAP MT-CO1 MTHFD1 MT-ND3 MTNR1A MTRR MUC5AC MMUT MVD MXI1 MYCL MYH9 MYL2 CEACAM6 NBN
NCF2 NUCLEOLIN NDUFB6 NDUFS1 NEDD8 NEFH NELL1 NEK1 NELL2 NEU1 NFATC1 NFIA NFIC NGFR NME2 NOS1 NOTCH3 NRAS NT5E NTRK1 ORC2 OTX1 OVOL1 P4HB PAEP
PAFAH1B1 PRDX1 PAPPA PBX1 PCBP2 PCDHGC3 SERPINA5 CHMP1A PDC PDGFRA PDK3 ENPP3 PGR PHF2 SERPINA1 PIK3R2 PIN1 PIP PITX1 PITX2 PLAGL1 PLAUR PLCL1 PLD1 PLD2
PLOD1 PLOD2 PMAIP1 PRRX1 PON1 POU3F2 PPP3CA PRF1 PRKAR1A PRKCE PRKCZ PRKDC MAPK9 KLK7 KLK10 PRTN3 PSEN1 PSMB6 PSMD10 PTCH1 PTGER4 PTGS1 PTPN6 PTPRC PTPRD
PTPRZ1 PYCR1 RAB27A RAB27B RAC2 RAG2 RAP1B RAP1GAP RAP2A RAP2B RARA RARB RARRES1 RASA1 RB1 KDM5A RBP1 RBP2 RBP4 RCVRN RET RHEB RHO RIT1 RNF2
BRD2 SNORD15A ROS1 RPS6KB1 RPS15A RRM2 RXRA RXRG S100A5 S100A12 SAG MAPK12 SRL CCL7 CCL11 CCL17 CCL22 CXCL11 CXCL5 SELP SEMG1 SELENOW SFRP5 SRSF1 SGK1
SH3GL2 SHC1 FBXW4 SHH ST3GAL2 SLC1A5 SLC2A4 SLC2A5 SLC3A2 SLC6A1 SLC6A8 SLC9A1 SLC22A3 SMARCA2 SMARCA4 SOX5 SOX12 SP1 SPG7 SPINK1 SPINT1 SRC SRPK1 SSTR4 STAT5A
STAT5B STAT6 STIM1 SYCP1 SYP TAPBP TBP TCEA1 ELOA TCF3 ZNF354A PRDX2 TEP1 TERC TERF1 TERF2 NR2F2 KLF10 TIAM1 TIE1 TLR4 TSPAN7 TM7SF2 TMSB4X CLEC3B
TNFAIP6 TNFRSF1A TNFRSF1B TP53BP2 TPD52 TPT1 CRISP2 TRAF1 TRAF6 TRPC4 TSG101 TTK TUFM TXNRD1 TYK2 SUMO1 UCN UGT1A COL14A1 NR1H2 UQCRC1 UQCRFS1 USP1 UTY VASP
VBP1 VEGFB VIP TRPV1 VTN LAT2 NSD2 WNT1 WNT2 WNT11 XIST XPNPEP1 XPNPEP2 XPO1 XRCC3 YY1 ZFX ZNF148 ZBTB17 PRDM2 BSND FZD5 ST8SIA4 AIMP2 ARHGEF5
TUSC3 KAT6A CUBN CUL5 FGF23 KMT2D DPF3 CDR3 DYSF H4C9 AXIN1 AXIN2 BRAP EOMES FZD1 FZD4 FZD7 FZD8 H4C1 H4C4 H4C6 H4C12 H4C11 H4C3 H4C8
H4C2 H4C5 H4C13 H4C14 SPARCL1 ULK1 SNHG3 NR0B2 CAVIN2 CUL1 OGT SLC43A1 YBX3 COPS3 APOL1 CDC14B MKNK1 USO1 HSD17B6 RTCA AKR1C3 NCOA1 SOCS1 DYNLL1 IRS2
EIF3B EIF3C SLC4A4 ABCC3 TNFSF13 TNFSF12 ADAM9 TNFRSF6B MPDZ MATN4 DLK1 IL18R1 CCN4 KAT2B CDK5R1 PER2 ARHGEF7 FUBP1 TIMELESS FOXH1 SELENBP1 LIMD1 NOL3 F2RL3 SLC7A7
SLC7A6 PIAS2 CLDN1 PKMYT1 RGN MTA1 NEURL1 PCSK7 TMSB10 LPAR2 ARHGEF2 LRRFIP1 XPR1 MTA2 MSC TRIP10 CD163 TCEAL1 NHERF1 NRXN3 COX5A TSIX GRAP2 NTN1 NCR1
GSTO1 EIF2AK3 FHL5 RASAL2 NAPSA MAGED1 ADAMTS2 ADAMTS1 GDF15 TBPL1 SCAMP1 TP53I3 CXCL14 APOBEC3B KIF20B WTAP NFE2L3 RIN1 SDC3 UBE3C DCAF1 KMT2B RAPGEF5 GAB2 TNFSF15
MED12 NR1I3 RCE1 SRA1 HDAC6 GNE ABCB6 KIF20A ARL4C OPTN NAMPT EBI3 MBNL2 TSHZ1 CTDSPL PLIN3 STX6 SPRY2 STAG1 DLEU1 TNIP1 CNPY2 TUBB3 NOD1 MYL9
RACK1 NDC80 PRMT5 GPNMB NXF1 RNASEH2A ANP32B NPC2 AHSA1 RBCK1 MYL12A PDPN NPRL2 IGF2BP1 GNA13 TNFSF13B EBP USP39 HSPH1 ADAM28 FGL2 DHRS4 GADD45G PRDX3 STIP1
CKAP4 COPS5 SLC27A4 IL24 KLK11 TPPP HNRNPUL1 PTPRT KIF3A TBC1D8 CORO1A WDR45 NUDT5 PSIP1 BAZ1A MAP4K1 PTENP1 PARK7 ACKR5 ACOT7 OIP5 CHSY1 MLXIP ZHX2 MMRN1
PLA2R1 SIRT2 ELL2 TPX2 PDZD2 SETD1B AVL9 KDM4C KIF1B MCF2L WWC1 TRIM2 DICER1 SIRT5 TMED3 SF3B3 ABCB10 HEY1 TRAM1 DAAM2 CABIN1 SRRM2 LPAR3 TMEFF2 SGK3
RAB38 CADM1 C3CER1 PISD PART1 RNF19A RCHY1 SOSTDC1 KANK2 LRIG1 CHD5 POLDIP2 PRPF31 DGCR5 PHGDH FBXO22 LATS2 GREM1 USP21 NSG1 FOXP1 B3GAT1 DMAC2L HSPB7 SIGLEC8
RBMS3 TOX3 RPS6KA6 STK39 SGSM3 PCLO IGHV1-12 DLL1 TMEM176B NOB1 COMMD5 HIPK2 ATAD2 UBE2T PYCARD MYLIP CARD10 GRHL1 GPSM2 UBIAD1 PSAT1 NOP53 CD209 EHD2 SYCP3
DELEC1 ATP6V0A4 DEF6 GEMIN4 F11R NDUFA13 GAL CHCHD2 SDF4 EGFL7 LEF1 HAO2 HSPA14 NUSAP1 CLEC1B TLR7 SLC22A17 PLAC8 TNFRSF12A COMMD10 SFMBT1 HIKESHI SIRT6 IL23A TRIM33
NUB1 RAB23 WWOX RSF1 IL17D IL20RB CDHR5 TREM2 SOX18 GFOD1 KRT20 DDIT4 UGT1A1 TMED9 XAF1 PPP1R12C RNF111 ERCC6L ANKHD1 CASZ1 CMTM6 SARS2 RNF125 SDHAF2 PINX1
OXR1 TMEM45A PACC1 IMP3 RNF121 LAPTM4B HJURP SAGE1 KCNQ1DN RBM38 SUPT20H SMPD4 PNRC2 NLRP2 DOK4 ASF1B CCAR1 PAG1 GABRQ ZNF395 SULF2 MYDGF PDGFC SUSD2 PARD3
TRPV5 METTL3 PPAN DIABLO TWNK PANX2 PNO1 FAM20C PRDM9 CHPT1 ADAMTS9 CIAPIN1 TIGAR CHMP1B MAN1C1 RTN4 SMURF1 ZMIZ1 SLC39A10 CEMIP DANCR CLTRN RAB22A SCYL1 MTA3
SEMA6A ARRDC3 FNIP2 ERV3-2 ZNF492 EP400 TRIB3 HES4 HAMP NFE4 CTDSP1 LY6G6D HIVEP3 ACE2 SCPEP1 LGR6 FKBP10 ERAP2 COP1 HIF3A SLC71A1 COPS7B SMURF2 ATPAF1 TNS3
DDX31 USP46 CENPH MRPL41 ACD ZSCAN18 RASL11B GNPTAB CDC73 SLC52A2 ADIPOR2 NDNF RTL10 SAP30L RIOX1 ZNF419 AGMAT LPCAT1 NANOG DHDDS RNF34 FBXO11 PDGFD CXXC4 SLC35G2
TXNDC5 TRIM8 VMP1 SH3BGRL3 RASSF5 SESN2 SLC25A18 SETDB2 CCDC8 TMPRSS13 MAGT1 NLRC5 MINDY4 SETD3 RPAIN AKT1S1 DOT1L ACSS1 SNORD35B MAK16 MAP1LC3A NT5C1A KISS1R SPZ1 AFAP1-AS1
PYROXD2 C19orf48P ORAI1 CORO6 UBASH3B SNORD14B SNORD14C SNORD14D SNORD14E SSH2 LMLN MED30 IL33 IGFN1 WDR20 TIMD4 MTG1 ARRDC1 DNER TTYH2 MUC16 HTRA3 TP53INP1 MYL12B MED8
AHNAK2 AZIN2 TRIM9 NLRP3 MAL2 MIR155HG CTHRC1 LRRC3B CMTM5 MRGPRX3 MRGPRX4 TWIST2 GSTO2 LARGE2 CYP2R1 TMEM52B RHEBL1 H4C16 CANT1 SLC43A2 PLK5 B3GALT6 ATP6V1G3 TSACC RBM45
ZFP42 UBE2QL1 GPR151 UNC5D RALYL PNCK SELENOM UBE2F KRT72 SRXN1 FRMPD2 PIWIL4 LAYN PWAR1 MGAT5B KIF18B DIRAS1 SYT6 BTLA FGD5 SPINK13 ABCA13 AMOT TMEM213 SPAAR
ASS1P3 OXER1 DNAJB8 GLIS3 POFUT4 ADAMTS18 DNAJB1P1 LDHD CADM4 NUDT17 TXLNA TET3 CENPX SLC39A11 C4orf46 PRSS55 NRK UNC5B MARCHF8 KDM1B HOXA11-AS GPRC6A SCUBE3 CTAG1A IL27
STXBP4 RICTOR NCR3 MRGPRX1 ASPM KLHL35 CAVIN1 LYPD5 SNHG15 ATG9B DLX6-AS1 TRIM59 RAB37 GADL1 TREML3P GPR149 ACTBL2 NDUFS7 SLC16A12 TMIGD1 LINC01138 ALKAL1 FENDRR LINC00511 LINC00997
MIRLET7B MIRLET7C MIRLET7F2 MIRLET7I MIR107 MIR124-3 MIR129-2 MIR132 MIR134 MIR136 MIR138-1 MIR148A MIR154 MIR15B MIR186 MIR192 MIR196A1 MIR196A2 MIR198 MIR199A1 MIR199A2 MIR24-1 MIR24-2 MIR25 MIR26B
MIR299 MIR30D MIR30E MIR32 MIR34B MIR34C MIR93 MIR99B MIR17HG TNFSF12-TNFSF13 MIAT POTEKP VN1R17P ZFAS1 GPR166P XRCC6P5 MIR302C MIR328 MIR367 MIR375 MIR376A1 MIR377 MIR381 MIR383 DUXAP9
H4C15 MIR362 MIR20B MIR409 MIR488 MIR146B MIR492 MIR495 MIR193B MIR498 MIR501 MIR502 MIR505 MIR510 MIR455 POTEM SNHG6 POU5F1P3 SMIM5 H3P16 PIK3CD-AS1 MIR9-2HG IGFL2-AS1 POU5F1P4 CXADRP1
MIR539 LINC00488 PPAN-P2RY11 MIR556 MIR572 MIR584 MIR588 MIR599 MIR613 MIR622 MIR645 MIR646 MIR660 MAGED4 MAGEA9B NBAT1 CCR2 CRPPA MIR671 MIR766 CDKN2B-AS1 MIR216B MIR942 MIR708 MIR885
EGOT DNM1P35 LINC00887 FILNC1 TRAP MIR1294 MIR1291 MIR1236 MIR1290 FTX MIR3133 MIR1260B LINC01094 OTUD6B-AS1 LINC01234 OCLN THORLNC GIHCG MELTF-AS1 ADAMTS9-AS2 EGFR-AS1 TRIM52-AS1 LOC100507703 SPRY4-IT1 NPTN-IT1
IATPR TPTEP2-CSNK1E SNHG14 IRAIN LINC01885 LNCSRLR MNS16A H3P42 H3P47

Disease: Conventional (Clear Cell) Renal Cell Carcinoma
UMLS: C0279702
